Organism: Canis lupus familiaris
Source: Gene Ontology annotations
Aspect: biological process
Evidence codes: IEA electronic annotation

Genes annotated directly (1):
- SOX17 (SRY-box transcription factor 17): involved in, IEA

GO term: regulation of cardiac cell fate specification
Any process that modulates the frequency, rate or extent of cardiac cell fate specification.
Identifier: GO:2000043
Parent terms: is a regulation of cell fate specification; is a regulation of cardiocyte differentiation
Regulates: regulates cardiac cell fate specification
